familial hypocalciuric hypercalcemia 2
Saccharomyces cerevisiae S288C, Alliance of Genome Resources disease annotations

A familial hypocalciuric hypercalcemia that has material basis in heterozygous mutation in the GNA11 gene on chromosome 19p13.

Identifier: DOID:0060701
Synonyms: familial benign hypercalcemia, type 2; familial benign hypercalcemia, type II; familial hypocalciuric hypercalcemia type 2; familial hypocalciuric hypercalcemia, type II; FBH2; FHH type 2
Parent terms: is a familial hypocalciuric hypercalcemia
Evidence codes: IEA electronic annotation

Associated genes (2):
- GPA1 (guanine nucleotide-binding protein subunit alpha): implicated via orthology, IEA based on GNA11 (Hsa)
- GPA2 (guanine nucleotide-binding protein subunit alpha): implicated via orthology, IEA based on GNA11 (Hsa)
